GO term: L-pipecolate oxidase activity
Species: Xenopus laevis
Database: Gene Ontology annotations
Description: Catalysis of the reaction: L-pipecolate + O2 = 2,3,4,5-tetrahydropyridine-2-carboxylate + H2O2 + H+. Delta1-piperideine-6-carboxylate is also known as 2,3,4,5-tetrahydropyridine-2-carboxylate.
Identifier: GO:0050031
Parent terms: is a oxidoreductase activity, acting on the CH-NH group of donors, oxygen as acceptor
Aspect: molecular function
Evidence codes: IEA electronic annotation

Genes annotated directly (1):
- pipox.L (pipecolic acid oxidase L homeolog): enables, IEA
